Disease: NEURODEVELOPMENTAL DISORDER WITH OR WITHOUT SEIZURES AND GAIT ABNORMALITIES
Species: Homo sapiens
Database: Rat Genome Database disease ontology annotations
Description: An autosomal dominant disorder characterized by global developmental delay apparent from infancy or early childhood, resulting in variable intellectual disability that can range from profound with absent speech to mild with an ability to attend special schools. Most affected individuals show irritability, stiffness, and hypertonia early in life, which progresses to spasticity and impaired gait later. (OMIM)
Identifier: DOID:9009124
Synonyms: GRIA4-related condition; NEDSGA
Parent terms: is a Neurodevelopmental Disorders
Evidence codes: IAGP association of genotype and phenotype

Genes annotated directly (1):
- GRIA4 (glutamate ionotropic receptor AMPA type subunit 4): IAGP from ClinVar; IAGP from OMIM; IAGP from ClinVar PMID:25741868; 1 more
